Disease: Anthracosis
Species: Homo sapiens
Database: Comparative Toxicogenomics Database
Identifier: MESH:D055008

Marker or mechanism genes (8):
- ATP1A4 (ATPase Na+/K+ transporting subunit alpha 4): PMID 29394417
- FLACC1 (flagellum associated containing coiled-coil domains 1): PMID 29394417
- FNBP1P1 (formin binding protein 1 pseudogene 1): PMID 29394417
- IL1A (interleukin 1 alpha): PMID 20005085
- IL1B (interleukin 1 beta): PMID 20005085
- IL1RN (interleukin 1 receptor antagonist): PMID 20005085
- RBM26 (RNA binding motif protein 26): PMID 29394417
- TNF (tumor necrosis factor): PMID 20005085
